# excretory duct

Organism: Caenorhabditis briggsae
Source: WormBase anatomy annotations

The extracellular sinus formed by the excretory duct  and pore cells.

Genes expressed here (1):
- Cbr-catp-1 (Protein CBR-CATP-1): WBPaper00029059

Identifier: WBbt:0005777
Parent terms: is a extracellular component; part of excretory duct cell
